Set: traf1
Organism: Homo sapiens
Source: Harmonizome dataset GeneRIF Biological Term Annotations
Set type: biological term
Association: gene-biological term associations from literature-supported statements describing functions of genes
Measurement: association by literature curation
TNF receptor-associated factor 1. The protein encoded by this gene is a member of the TNF receptor (TNFR) associated factor (TRAF) protein family. TRAF proteins associate with, and mediate the signal transduction from various receptors of the TNFR superfamily. This protein and TRAF2 form a heterodimeric complex, which is required for TNF-alpha-mediated activation of MAPK8/JNK and NF-kappaB. The protein complex formed by this protein and TRAF2 also interacts with inhibitor-of-apoptosis proteins (IAPs), and thus mediates the anti-apoptotic signals from TNF receptors. The expression of this protein can be induced by Epstein-Barr virus (EBV). EBV infection membrane protein 1 (LMP1) is found to interact with this and other TRAF proteins; this interaction is thought to link LMP1-mediated B lymphocyte transformation to the signal transduction from TNFR family receptors. Three transcript variants encoding two different isoforms have been found for this gene. [provided by RefSeq, Jul 2010] (NCBI Entrez Gene Database, 7185)

Genes (13):
BIRC3, CHUK, IKBKB, MALT1, NFKB1, PKN1, STAT4, TNFRSF1A, TNFRSF1B, TNFRSF8, TNFSF9, TRAF1, TRAF2
